Phenotype: increased RNA level during cellular response to leucine starvation
Species: Schizosaccharomyces pombe
Database: PomBase single-locus phenotype annotations
Description: A cell phenotype observed in the vegetative growth phase of the life cycle in which the amount of RNA measured in a cell during a cellular response to leucine starvation is higher than normal. Total RNA or a specific RNA may be affected.
Identifier: FYPO:0007118
Synonyms: increased RNA level during cellular response to leucine depletion; increased RNA level during cellular response to leucine deprivation; increased RNA level during cellular response to leucine starvation during vegetative growth; increased RNA level during leucine starvation; increased transcript level during cellular response to leucine starvation
Parent terms: is a increased RNA level during vegetative growth

Genes whose perturbation gives this phenotype (1):
- fil1 (zf-GATA type transcription factor): fil1delta (deletion, cell growth assay) PMID:31456006
